RNA-binding protein and cell line: SAFB2 K562
Species: Homo sapiens
Database: ENCODE eCLIP, as collected in the RBP Gene Set Collection v1.0
Content: genes whose RNA carries reproducible eCLIP peaks of the protein in the named cell line

Bound RNAs (691):
LINC02506, CYCSP41, RHAG, ATF7IP2, ZNF518A, LINC00662, NIFK-AS1, CUL3, ZC3H11A, ZFP62, KDM4B, PPP2R2D, USP25, GABRG3, GNGT1, PRELID2, CCDC144NL-AS1, ZNF780B, KLHDC10, LINC01029, IMMP1L, FBXL13, GTPBP10, PTBP2, ATP11A,
GLCCI1, TASOR2, AURKAP1, CERT1, ZFPM1, ACSM3, NLRP1, RRM2, CBFA2T3, ZNF621, ZFAND3, RPL13AP15, EP400, CHCHD3, FAM120B, SPG7, MAST2, CNNM3-DT, MIB1, TRAPPC10, DBF4, MYO1D, CAB39, CPQ, TMED3,
LINC01811, HOOK3, ANK1, CRPPA, FBXW4P1, ANKRD12, GPBP1L1, FAF1, ZFYVE28, PITX1, ZNF117, VTI1A, SLC25A21, LRRFIP1P1, RASSF10-DT, LINC02583, CNOT4, CHD9, FOXJ3, RNF216, ZNF292, TPTEP1, LRRC8C, CD46, HMGB3P9,
RBAK-RBAKDN, GYPE, MIR19B1, NAP1L4P1, CENPE, LINC00342, DAGLB, ARL15, NBAS, GCC2, NUP210, IFNAR2, LINC00534, ZNF251, CEP57, LSM14A, UVRAG, DYRK1A, MED15, IFNAR2-IL10RB, GNAS, FAM178B, KIAA0319L, NSMAF, DSCR4,
ZEB2, LINC01748, PDPR2P, SHLD2, ERCC8, RBM12B, DOCK8, MITF, NME4, CFAP20DC, LINC01036, CDK6, MAP2K1, PRKCB, B4GALT5, LYPLAL1, PIGG, KIF15, VKORC1L1, CROCCP3, IGFL2-AS1, CDC73, CDCA2, MPC1, TAB2,
HEPH, ANKRD11, FBXL17, HEIH, UBE3C, LINC01446, MPZL1, POLN, ANKHD1, TRAPPC12, SLC25A44, PKIB, JRK, STEAP1B, MAPK9, PSMA1, RAB28, HBG2, ADAM10, ZNF451, MAPK14, RNA5SP273, ALDH1A2, ALG13, CCDC138,
CMIP, CDC27, GATA2-AS1, LINC01088, CD33, TRIM58, SPECC1L, XACT, TAFA2, SART1, CD58, NCOA1, TMEM44, ADNP, PCGF3, RERE, GYPC, HPRT1, PFKFB3, IMMP2L, PAQR8, STAT5B, NCK1, PHTF2, DALRD3,
MBD5, HIRA, GATAD2A, MACF1, IL23R, ARHGAP24, BRIP1, RTN3, CDK11A, ANO10, SENP5, MIR3681HG, GATA1, KCNJ6, AGPAT5, NCAM2, MAPK8IP3, RCOR1, SLC44A5, EVI5, DIAPH3, PRKCA, FIRRE, MCU, PRMT2,
GOLM2, TIMM23B-AGAP6, SPIDR, SYCP2L, CDK11B, SLC38A4-AS1, NASP, NMU, SUCLG2P4, GAK, PRH1, VWA8, RPTOR, CEP83, THRB, GNL1, HS3ST3A1, EFHC1, INVS, AFAP1-AS1, MBNL2, KNL1, OR51B5, PDE3B, ERICH1,
RAB10, PDCD6, SFMBT2, ZKSCAN1, RNF24, MZF1, SAMD5, ZNF721, MTND2P28, KCNQ1OT1, PPP2R5C, FAM230C, JPX, RBM41, SIMC1, IGSF1, HERC1, YLPM1, ZNF280A, ADAMTS3, SEPTIN9, MTMR1, MICU1, ZBTB35, TUG1,
RPL21P118, RABGAP1L, LCLAT1, BCR, SRPK2, NFE2L2, GOT2P7, RUNX1, XYLB, IARS1, CRPPA-AS1, INPP4A, CCT6A3P, RABL6, BRAF, ZNF175, SETD2, SUPT3H, TTC28, AHNAK, CCNH, NGLY1, RAB2A, RBAK, LINC03009,
LINC01606, STRBP, TIMM23B, ENPP3, INTS7, ZNF586, HOXB9, SLC25A24, TMEM38B, AIG1, USP48, OLA1, SOS1, HEXIM1, TAOK3, HAUS3, C22orf39, ESYT2, SELENOO, CASTOR3P, CDYL, RSRC1, TUBGCP3, LINC02476, GPC5,
PUM2, XNDC1N, ATF6, SNX14, RPRD1A, TOP2A, CTB-1I21.1, TRA2A, PSMF1, ASPM, ORC5, SDHAP3, JMJD1C, STXBP5, PRR4, ZNF544, PTH2R, APBA2, LARP1B, CCM2, CD2AP, PPP3R1, MIR17HG, MIR3667HG, CTTN,
EHBP1, TCERG1, RPS12P26, RNF169, SSB, KAT6A, ACAP2, STK4, DGCR2, ELP4, PDCD6-AHRR, STK3, KCNMB3, PROSER2-AS1, LINC01287, FBXO10, ACSF3, TRG-AS1, BRCC3, MEIS2, LINC00470, UBE2F-SCLY, FUS, MIR548XHG, LINC00923,
ACBD6, ZBED6, RAB3GAP2, MYLIP, ZNF441, NIBAN1, C1orf159, FNIP1, PLD1, SRSF4, GDI2, GATAD2B, RNF115, SFSWAP, RSF1, NR6A1, MIR497HG, ANKMY1, UBE2G2, RNF130, ICE1, ZRANB3, HOXC6, SPEN, ZCCHC7,
FBXO22, AGAP1, PRPF38B, ATG10, HNRNPUL1, TEX15, CEP192, LONP2, KLHL22, CCDC200, LUC7L3, FLJ46284, IGF2R, LINC03021, BOD1L1, ITFG1, CPED1, FGF13, LINC03006, CENPF, NUP214, THOC1, WDR1, DUXAP8, SCAND3,
TEX22, NFE4, SCHLAP1, SLC13A3, KIAA0232, PTK2, PPME1, UBE3A, EPIC1, FHIT, AFF1, MUC20-OT1, PDCD6P1, RB1CC1, ANKRD17, NUS1, ZNF644, SEMA4B, KDELR2, TPTEP2, ADGRV1, TPTEP2-CSNK1E, DFFB, GARS1-DT, DECR1,
PRKAR2B, RPL18P10, ERV3-1, MARCHF6, IWS1, XPR1, ZNF14, PCGF3-AS1, PSMG4, USP15, BMP2K, TVP23C, ZNF37BP, RFX2, LRBA, LINC00958, TXNRD2, ANKHD1-EIF4EBP3, IQCB1, TLE3, COP1, AATF, SACS, TBCD, MIR4713HG,
KCNMB2-AS1, SCFD2, ATR, QSER1, MON2, ZNF33B, MALAT1, KCTD13, HSF1, RAB40C, RTN4, ESCO1, MCM3AP-AS1, PLCL1, DLEU1, OSBPL8, XNDC1N-ZNF705EP-ALG1L9P, LDAH, PAN3, CTBP1, MAEA, KCNQ5, CDR2, TANK, OXSR1,
PARAIL, CSPP1, CDCA4P4, CRADD, HOXB7, MBNL1, VPS54, TTC17, ST6GAL1, PTBP3, OXNAD1, CDC42EP3-AS1, RIF1, APC, TPTE, GAPDHP43, MIR4435-2HG, TENM1, FBXO28, STAU2, SMCHD1, HCG18, ZHX1-C8orf76, DNAJB14, PPIAP41,
OSBPL9, ROR2, RPL31, SLC25A40, CLOCK, DENND4A, POT1, CCDC26, SH3BGRL, MIR3171HG, REV3L, COX19, NECTIN2, TJP1, CFD, RLF, MOB2, CAMSAP1, TCF20, TVP23C-CDRT4, RNF19A, ASCC3, IPO11, EHMT1, CLTCL1,
GPATCH2L, MAP4, DTL, SPECC1L-ADORA2A, PI4KA, LINC01687, NEK7, EIPR1, LINC02840, LINC01194, USP32, LINC00383, ABCA11P, CALCRL-AS1, B3GALT1-AS1, TMEM181, ADK, LCORL, SCLY, DUXAP10, CLASP2, BRCA1, ERBIN, EOLA2-DT, ADGRB3,
ZNF577, MAN1A1, CLASP1, TMEM161B, PPP2CA, ST3GAL3, COG5, TFPI, LINC02566, COA1, HLCS, MLH3, ABL1, NANOGP5, RHOXF1, ARHGAP6, SLC22A4, RABEP2, CA8, XRCC2, BABAM2, QKI, LINC02109, ZNF638, MLF1,
UBE2I, EIF2B3, HBE1, KPNA4, GOLGA4, RRAS2, MBTD1, ASH1L, OSBPL3, ZNF445, ZDHHC3, NALF1, LINC01128, PSMA3-AS1, CENPP, HOXC9, RANBP1, HERC2P3, ZNF782, RPS6KC1, KIAA1328, MSI2, SMYD3, MBD1, TBL1X,
TLK1, MAML2, CDKAL1, PURB, CDC42BPA, RAD51B, XRRA1, TAS2R14, ERP44, LINC02882, MKI67, UBXN4, CCDC136, SHPRH, RPS27AP12, DYNC2I1, PEAK1, MROH7-TTC4, PRPF38AP2, DNAH14, USP47, MIR142HG, SCMH1, ANKRD23, MAPK8,
LINC01667, MRPS25, API5, WDR37, SDCBP, HIBCH, SLC9D1, PAK2, ZNF280B, NKAPP1, SGO2, DLEU2, EMSY, GOLGB1, RNGTT, FBRSL1, RFX7, UBA6-DT, TRAPPC9, TRIM4, NSD2, DLG1, ARMH4, GDA, FNDC3B,
TPTE2P2, ZNF37A, ETV6, PHF3, MIRLET7A1HG, RESF1, HIP1, SINHCAF, RHOBTB3, NR3C1, ZNF767P, DNAJC1, MARCHF3, AKAP9, ZNF124, TCF12, CASP8AP2, DMXL1, CSNK1D, TTC4, ZXDC, SAMSN1, ZHX1, MMS22L, PCGF5,
PLD5P1, NCAPG2, UBE2O, PRR14L, MGC4859, MAGI1, ZC3H18, TRPC4AP, SCLT1, RANBP2, NUDCD1, SND1, AHI1, THOC2, LINC02615, RBM33-DT
